EMX1 (empty spiracles homeobox 1)
Homo sapiens, ChIP-Atlas target genes

Method: ChIP-seq peaks within 5 kb of the transcription start site, averaged over public experiments; at most 1,000 genes are listed

Genes ranked by mean peak score (363):
MTRNR2L1, WDR74, ZC3H10, RPL41, H2BC4, H2AC6, TMEM107, POLDIP3, NPAS4, H4C11, GSTA4, H2BC5, H1-4, H4C8, PTPN6, C12orf57, H2AZ1, DNAJB14, H1-2, H1-3, GTPBP6, H3C13, H2BC18, FRG2C, H4C5,
POU2F3, H2AC16, H1-5, H4C6, DUX4, SIRT4, DNAJB4, H3C6, H2BC8, H2AC8, H2BC11, H2AC11, H4C2, H4C16, H2AJ, NKX1-1, SCAMP3, PDE4A, RAD23A, SUMF2, H4C12, H4C1, RPL17-C18orf32, RPL17, C18orf32,
H4C9, SLC3A2, RCC1, SNAPC5, SCRIB, H3C2, H2AC4, HTR5A, UBC, MTRNR2L2, MSH3, DHFR, VPS52, RPS18, B3GALT4, NAT10, MPDU1, LOC100996842, CD68, CHD2, IQSEC3, H3C15, H3C14, H2AC19, H2AC18,
RPL10, H4C3, H1-6, PARP2, H4C13, H3C11, P4HB, H3C8, H2BC10, RPS11, TMSB4X, SYCE2, H2BC12, H2AC12, EGR1, FAM24A, VEZF1, H2BC15, H2AC15, POLG2, H2BC21, H2AC21, H2AC20, H4C4, H2BC6,
SLC39A3, OSGIN1, RPS29, UBE3C, PEX39, XKR7, H4C7, H3C7, H2BC9, SMIM29, SCFD1, FRG2, PYGO2, LOC101928120, PPP6R3, KRABD2, RPS2, NDUFB10, H3C12, H2BC17, H2AC17, RPL15, NKIRAS1, CD79A, UBE2M,
CHMP2A, TTI2, TUBB, SPHK2, SETD5, RPL18, SACK1E, AKAP8, CDON, SGSM3, LOC102724652, CRYAA, CPLX2, NRAS, ATF4, GAPDH, ABCA7, STX10, IER2, TMEM230, MAZ, PSMG1, TAF1D, BKGD, COPS6,
RPL13A, H3C10, H2BC14, H2AC14, TTYH2, PAMR1, RPL36A-HNRNPH2, RPL36A, BTK, MSH4, GRAMD2A, MRPS18B, ID3, RPS28, NDUFA7, H3-3B, CCDC97, HMGA1, ZNF34, RPL8, CXorf38, P2RY11, PHF23, DVL2, SYNRG,
RPS23, ATP6AP1L, ACTB, H1-10, RNF225, EXOSC6, DDIT4, AGO3, FAM131A, CD24, HBQ1, HBA1, TUBA1B, EDC4, CCDC34, SSTR1, PMAIP1, PPIA, KIF27, AP3M2, DYRK1B, NOLC1, DNAJC9, ARID4A, SLC35B2,
STAP2, MPND, CLDN9, CLDN6, DHDDS, ADNP, RPS13, MPV17, GOLGA6D, BMAL1, TOMM40, H2BC13, H2AC13, YPEL4, ENOSF1, UCKL1, MDC1, FBRS, ATAT1, MCOLN1, THOC5, HEXIM1, EPN1, EIF4A1, JUP,
COL23A1, CHAC1, ZBTB37, RAB37, IMPDH2, HPCA, TDRD7, DAPK3, DOLPP1, CUL7, TPGS2, SPAAR, H4C15, H4C14, GABARAP, PPP5D1P, CALM3, EIF1, PHOX2A, GMPPB, AMIGO3, FBXO22, TUBB4B, CIMIP2A, SELENOH,
ID1, ZNF843, RAB11A, HM13, CCN2, PRKRIP1, CALM1, SECISBP2, LMLN, DRC9, CSKMT, C11orf98, USP34, PHF1, NEUROD6, LENG9, SNX22, RPL5, TTC33, ANKS6, LILRA5, SLC35A2, RRS1, ADHFE1, RPL13,
TPM1, GCN1, CUL9, MTF2, BRD2, MEMO1, SRSF7, SLC35E2B, GPANK1, C6orf47, APOM, ADARB1, RPS20, CCDC138, SURF6, KLHL20, SLC39A1, RBL1, KLHL12, CRTC2, SNAPIN, COX16, TULP3, HEATR5A, H3C1,
H1-1, MT1X, KTI12, ZNF577, KMT2E, ZBTB9, RPS15, POLR1F, TLCD1, RPS21, NEK8, IRF9, CCN1, ALKBH3, RPRD2, OAZ1, C5orf24, SUPT16H, SCG5, POMZP3, COX18, PCK2, NRL, TPD52L1, FOXN3,
SNRPE, CCAR2, CASP8, C8orf58, ZNF850, XXYLT1, SMN2, SMN1, CCDC80, PIP4K2B, SCN1B, ACP4, GPX1, TMEM101, RNF213, ZNF587, HOOK1, H3C4, H2BC7, H2AC7, ERCC6L2, RPL29, ADAMTS10, DHRS13, AP1G2,
HCN2, FBXW9, ADK, CXXC1, APTX, AP2A2, CPPED1, WDR38, NEK10, KLF7, CAP1, SRSF5, CENPBD1P
